Curated Gene Ontology annotations of one organism
Evidence codes: EXP inferred from experiment; IDA direct assay

beta-N-acetylglucosaminidase activity (molecular function, GO:0016231)
- Q06GJ0 (Chitooligosaccharidolytic beta-N-acetylglucosaminidase): enables, IDA PMID:21106526

beta-N-acetylhexosaminidase activity (molecular function, GO:0004563)
- Q06GJ0: enables, EXP PMID:25155420; enables, EXP PMID:25436416; enables, EXP PMID:30135205

chitin catabolic process (biological process, GO:0006032)
- Q06GJ0: involved in, IDA PMID:21106526

Organism: Ostrinia furnacalis
